POR
Homo sapiens, Harmonizome dataset Pathway Commons Protein-Protein Interactions

P450 (cytochrome) oxidoreductase. This gene encodes an endoplasmic reticulum membrane oxidoreductase with an FAD-binding domain and a flavodoxin-like domain. The protein binds two cofactors, FAD and FMN, which allow it to donate electrons directly from NADPH to all microsomal P450 enzymes. Mutations in this gene have been associated with various diseases, including apparent combined P450C17 and P450C21 deficiency, amenorrhea and disordered steroidogenesis, congenital adrenal hyperplasia and Antley-Bixler syndrome. [provided by RefSeq, Jul 2008] (NCBI Entrez Gene Database, 5447)

Link: http://www.ncbi.nlm.nih.gov/gene/5447
Set type: interacting protein
Association: protein-protein associations from low-throughput or high-throughput protein-protein interaction data
Measurement: association by data aggregation

Genes (20):
- CYB5A (cytochrome b5 type A)
- CYCS (cytochrome c, somatic)
- CYP17A1 (cytochrome P450 family 17 subfamily A member 1)
- CYP1A2 (cytochrome P450 family 1 subfamily A member 2)
- CYP2A6 (cytochrome P450 family 2 subfamily A member 6)
- CYP2C19 (cytochrome P450 family 2 subfamily C member 19)
- CYP2C9 (cytochrome P450 family 2 subfamily C member 9)
- CYP2D6 (cytochrome P450 family 2 subfamily D member 6 (gene/pseudogene))
- CYP2E1 (cytochrome P450 family 2 subfamily E member 1)
- CYP3A4 (cytochrome P450 family 3 subfamily A member 4)
- FANCC (FA complementation group C)
- HMOX1 (heme oxygenase 1)
- INSIG1 (insulin induced gene 1)
- PGRMC1 (progesterone receptor membrane component 1)
- RABEPK (Rab9 effector protein with kelch motifs)
- STAT1 (signal transducer and activator of transcription 1)
- SUMO2 (small ubiquitin like modifier 2)
- UBC (ubiquitin C)
- UBD (ubiquitin like modifier D)
- XRCC6 (X-ray repair cross complementing 6)
